Organism: Nakaseomyces glabratus CBS 138
Source: Gene Ontology annotations
Aspect: molecular function
Evidence codes: ISM sequence model

Genes annotated directly (5):
- tW(CCA)2 (tRNA-Trp): enables, ISM PMID:9023104
- tW(CCA)1 (tRNA-Trp): enables, ISM PMID:9023104
- tW(CCA)4 (tRNA-Trp): enables, ISM PMID:9023104
- tW(CCA)3 (tRNA-Trp): enables, ISM PMID:9023104
- tW(CCA)5 (tRNA-Trp): enables, ISM PMID:9023104

GO term: UGG codon-amino acid adaptor activity
A triplet codon-amino acid adaptor activity that recognizes a UGG codon.
Identifier: GO:0033416
Synonyms: TGG codon-amino acid adaptor activity
Parent terms: is a triplet codon-amino acid adaptor activity
